GDF2 (Homo sapiens): relations recorded in curated interaction databases

GDF2 interacts with ACVR1 (BioGRID) [PMID 17311849]; ACVR2A (BioGRID) [PMID 17311849, 22718755]; ACVR2B (BioGRID) [PMID 22718755]; ACVRL1 (BioGRID) [PMID 17311849, 25237187]; BMPR2 (BioGRID) [PMID 17311849, 22718755]; ENG (BioGRID) [PMID 17311849].